PMC8633971-mmc7.xlsx-Sheet1-Supplementary Table 6 Coordination Of Allele-Biased TF Binding And Gene Expression Tf Case 1 Pol II 2 CTCF 3 Other TFs CTCF
Homo sapiens, Enrichr library Rummagene transcription factors

Study: PMC8633971
Set type: gene sets mined from supplementary tables of open-access papers
Resource: https://rummagene.com/

Genes (95):
CPT1A, CRYL1, FAM185A, CREB3L4, CCDC74B, PMS2, GLDC, DNTTIP1, C1D, TRAPPC9, ABAT, JUP, EPHX2, SLC37A2, APOL2, CAPG, TNFRSF1A, MICA, PPFIA4, SNX30, TOP1MT, TSEN2, CCDC74A, PVRIG, BMP8A,
HLA-DQB1, FSTL3, DMXL2, FGD2, PLAU, RABL2B, PTPRS, LRWD1, FZD6, DCAF4L1, DCAF4L2, CRELD2, TSPO, C1QTNF6, SLFN12, SLFN12L, RPL3, HLA-DQB2, PBX2, MICB, ABCA3, DLC1, GBP2, DENND2D, BMP8B,
CBS, CHRAC1, RDH5, SNRPN, RPL21, OGDHL, CD6, STAG3, STOM, SPIRE1, DRAM2, BACE1, LAMA3, COL4A3, TCTN2, IGSF3, HFE, SNURF, GBP1, UBOX5, FKBP1C, RBAK, BOLA1, DCAF4, NINJ2,
GBP3, RBMS2, TERT, CEPT1, ZNF217, BLVRB, FKBP1A, SFXN2, APOL1, SLC7A7, CYS1, CDK14, SLC31A1, ZNF429, ADGRE1, ATF5, RABL2A, LHPP, SH3RF3, LMO7
